Compound: PD086294
Species: Homo sapiens
Database: Probes & Drugs

Targets (5):
- PRSS3 (serine protease 3): biochemical pActivity 4.54
- PRSS1 (serine protease 1): biochemical pActivity 4.54
- PLAT (plasminogen activator, tissue type): biochemical pActivity 4.72
- F2 (coagulation factor II, thrombin): biochemical pActivity 8.3
- PRSS2 (serine protease 2): biochemical pActivity 4.54
